Gene list: PIK3CB
Species: Homo sapiens
Database: Enrichr library BioPlex 2017
Set type: proteins that physically interact with the named protein or belong to its complex
Resource: http://bioplex.hms.harvard.edu/

Genes (21):
CACNG5, CDH5, CHRM3, DOCK5, EFNB2, FLRT1, GRB2, HAVCR2, IL20RA, MANSC1, NLGN3, P4HA2, PCBP1, PIK3R2, PIK3R3, PTGER3, RAPGEF5, RNF19B, TGFBR2, TMEM52B, ZDHHC1
